Quetiapine H1-Antihistamine Action
Mus musculus, SMPDB, Enrichment Map gene sets

Identifier: SMP0062884
Note: members projected from human orthologs

Genes (8):
- Gnaq (guanine nucleotide binding protein, alpha q polypeptide)
- Gnb1 (guanine nucleotide binding protein (G protein), beta 1)
- Gng2 (guanine nucleotide binding protein (G protein), gamma 2)
- Hrh1 (histamine receptor H1)
- Itpr1 (inositol 1,4,5-trisphosphate receptor 1)
- Nfkb1 (nuclear factor of kappa light polypeptide gene enhancer in B cells 1, p105)
- Plcb1 (phospholipase C, beta 1)
- Prkcb (protein kinase C, beta)
